GO term: lens fiber cell development
Species: Sus scrofa
Database: Gene Ontology annotations
Description: The process whose specific outcome is the progression of a lens fiber cell over time, from its formation to the mature structure. Cell development does not include the steps involved in committing a cell to a lens fiber cell fate. A lens fiber cell is any of the elongated, tightly packed cells that make up the bulk of the mature lens in a camera-type eye.
Identifier: GO:0070307
Synonyms: lens fibre cell development
Parent terms: is a epithelial cell development; part of lens fiber cell differentiation
Child terms with annotated genes: lens fiber cell morphogenesis (4)
Aspect: biological process
Evidence codes: IBA biological aspect of ancestor; IEA electronic annotation

Genes annotated directly (2):
- BFSP1 (beaded filament structural protein 1): involved in, IBA
- TMOD1 (tropomodulin 1): involved in, IEA

Further genes annotated to more specific terms (4):
- ATF4 (activating transcription factor 4)
- EPHA2 (EPH receptor A2)
- PROX1 (prospero homeobox 1)
- PROX2 (prospero homeobox 2)
